Disease: Congenital Torticollis
Species: Homo sapiens
Database: Rat Genome Database disease ontology annotations
Identifier: DOID:9008633
Synonyms: Congenital muscular torticollis; Familial spasmodic torticollis; Familial torticollis
Parent terms: is a cervical dystonia
Evidence codes: IAGP association of genotype and phenotype

Genes annotated directly (1):
- TRPM3 (transient receptor potential cation channel subfamily M member 3): IAGP from ClinVar PMID:25741868
